histone H4K5 acetyltransferase activity (GO:0043995)
Homo sapiens, miEAA, GO Annotations indirect mature

microRNAs (304):
hsa-miR-1277-5p, hsa-miR-510-3p, hsa-miR-216a-3p, hsa-miR-215-3p, hsa-miR-1255a, hsa-miR-30d-5p, hsa-miR-3191-3p, hsa-miR-500b-3p, hsa-miR-511-3p, hsa-miR-128-3p, hsa-miR-331-3p, hsa-miR-4665-3p, hsa-miR-7107-5p, hsa-miR-765, hsa-miR-501-5p, hsa-miR-30e-5p, hsa-miR-4676-5p, hsa-miR-181d-3p, hsa-miR-4659a-5p, hsa-miR-378a-5p, hsa-miR-1908-5p, hsa-miR-1285-5p, hsa-miR-6867-5p, hsa-miR-1202, hsa-miR-1976,
hsa-miR-4770, hsa-miR-654-5p, hsa-miR-574-5p, hsa-miR-142-3p, hsa-miR-5187-3p, hsa-miR-214-3p, hsa-miR-122-5p, hsa-let-7b-5p, hsa-miR-940, hsa-miR-6858-3p, hsa-miR-650, hsa-miR-300, hsa-miR-526b-5p, hsa-miR-3652, hsa-miR-891a-3p, hsa-miR-4289, hsa-miR-34b-5p, hsa-miR-4736, hsa-miR-2467-3p, hsa-miR-1294, hsa-miR-6866-3p, hsa-miR-7155-5p, hsa-miR-1286, hsa-miR-6821-3p, hsa-miR-30c-5p,
hsa-miR-3150b-3p, hsa-miR-6801-5p, hsa-miR-873-3p, hsa-miR-8085, hsa-miR-1275, hsa-miR-6823-3p, hsa-let-7g-5p, hsa-miR-4769-5p, hsa-miR-4427, hsa-miR-6126, hsa-miR-1234-3p, hsa-miR-4468, hsa-miR-4516, hsa-miR-4684-3p, hsa-miR-183-5p, hsa-miR-377-5p, hsa-miR-1245b-3p, hsa-miR-4797-5p, hsa-miR-1255b-5p, hsa-miR-17-3p, hsa-miR-3179, hsa-miR-4655-5p, hsa-miR-4716-3p, hsa-miR-1302, hsa-miR-5703,
hsa-miR-4680-3p, hsa-miR-4451, hsa-miR-335-5p, hsa-miR-6844, hsa-miR-3065-3p, hsa-miR-4745-5p, hsa-miR-98-3p, hsa-miR-382-3p, hsa-miR-5681a, hsa-miR-6825-5p, hsa-miR-576-5p, hsa-miR-4298, hsa-miR-580-5p, hsa-miR-21-5p, hsa-miR-324-3p, hsa-miR-4719, hsa-miR-2114-3p, hsa-miR-3175, hsa-miR-2682-5p, hsa-miR-4306, hsa-miR-7856-5p, hsa-miR-4292, hsa-miR-9500, hsa-miR-4257, hsa-miR-488-3p,
hsa-miR-5692a, hsa-miR-548q, hsa-miR-3714, hsa-miR-145-5p, hsa-miR-3689a-3p, hsa-miR-4723-5p, hsa-miR-6769b-5p, hsa-miR-6861-3p, hsa-miR-6795-5p, hsa-miR-6132, hsa-miR-5590-5p, hsa-miR-221-3p, hsa-miR-450a-2-3p, hsa-miR-1343-5p, hsa-miR-1185-1-3p, hsa-miR-7106-5p, hsa-miR-939-5p, hsa-miR-4481, hsa-miR-6855-5p, hsa-miR-1204, hsa-miR-6787-5p, hsa-miR-3177-5p, hsa-miR-1910-3p, hsa-miR-4463, hsa-miR-491-5p,
hsa-miR-3154, hsa-miR-7150, hsa-miR-10a-5p, hsa-miR-6782-5p, hsa-miR-3972, hsa-miR-6794-3p, hsa-let-7f-1-3p, hsa-miR-4776-3p, hsa-miR-3928-5p, hsa-miR-3689b-3p, hsa-miR-6730-5p, hsa-miR-5582-5p, hsa-miR-6715a-3p, hsa-miR-186-5p, hsa-miR-7111-5p, hsa-miR-143-3p, hsa-miR-4635, hsa-miR-6887-5p, hsa-miR-425-5p, hsa-miR-6840-3p, hsa-miR-143-5p, hsa-miR-3681-3p, hsa-miR-575, hsa-miR-155-5p, hsa-miR-6500-3p,
hsa-miR-3913-5p, hsa-miR-106a-3p, hsa-miR-4525, hsa-miR-6505-5p, hsa-miR-4789-5p, hsa-miR-562, hsa-miR-4430, hsa-miR-6870-5p, hsa-miR-4659b-5p, hsa-miR-18a-3p, hsa-miR-6790-3p, hsa-miR-3927-3p, hsa-miR-30b-3p, hsa-miR-124-3p, hsa-miR-4666a-3p, hsa-miR-5683, hsa-miR-4447, hsa-miR-3150a-3p, hsa-miR-545-3p, hsa-miR-3170, hsa-miR-6499-3p, hsa-miR-8063, hsa-miR-6757-5p, hsa-miR-5693, hsa-miR-6763-5p,
hsa-miR-4434, hsa-miR-7109-5p, hsa-miR-511-5p, hsa-let-7a-3p, hsa-miR-3934-3p, hsa-miR-5088-3p, hsa-let-7b-3p, hsa-miR-30b-5p, hsa-miR-4761-3p, hsa-miR-6134, hsa-miR-3135b, hsa-miR-6803-5p, hsa-miR-6086, hsa-miR-410-3p, hsa-miR-1248, hsa-miR-138-5p, hsa-miR-3134, hsa-miR-188-5p, hsa-miR-6779-5p, hsa-miR-6765-5p, hsa-miR-3664-5p, hsa-let-7f-2-3p, hsa-miR-6769a-5p, hsa-miR-6744-5p, hsa-miR-383-3p,
hsa-miR-223-5p, hsa-miR-4639-3p, hsa-miR-449c-5p, hsa-miR-219b-3p, hsa-miR-320e, hsa-miR-4668-3p, hsa-miR-663b, hsa-miR-3919, hsa-miR-6731-5p, hsa-miR-342-5p, hsa-miR-6791-5p, hsa-miR-4665-5p, hsa-miR-6828-5p, hsa-miR-3163, hsa-miR-4763-3p, hsa-miR-541-3p, hsa-miR-545-5p, hsa-miR-4472, hsa-miR-6751-5p, hsa-miR-127-5p, hsa-miR-4454, hsa-miR-192-5p, hsa-miR-1-3p, hsa-miR-2681-5p, hsa-miR-5572,
hsa-miR-6806-3p, hsa-miR-4756-3p, hsa-miR-548as-3p, hsa-miR-4642, hsa-miR-7108-5p, hsa-miR-106b-5p, hsa-miR-6808-5p, hsa-miR-5011-5p, hsa-miR-5698, hsa-miR-92a-1-5p, hsa-miR-4654, hsa-miR-296-3p, hsa-miR-219a-2-3p, hsa-miR-6771-3p, hsa-miR-1185-2-3p, hsa-miR-663a, hsa-miR-6770-5p, hsa-miR-6794-5p, hsa-miR-6831-5p, hsa-miR-4280, hsa-miR-4425, hsa-miR-6511a-5p, hsa-miR-885-3p, hsa-miR-6879-3p, hsa-miR-6736-3p,
hsa-miR-8082, hsa-miR-1207-5p, hsa-miR-3122, hsa-miR-6728-5p, hsa-miR-6864-5p, hsa-miR-758-3p, hsa-miR-6787-3p, hsa-miR-3192-5p, hsa-miR-4328, hsa-miR-6773-3p, hsa-miR-3194-5p, hsa-miR-4534, hsa-let-7g-3p, hsa-miR-26b-5p, hsa-miR-185-5p, hsa-miR-7515, hsa-miR-4316, hsa-miR-877-3p, hsa-miR-6780a-5p, hsa-miR-2277-3p, hsa-miR-1296-3p, hsa-miR-193b-5p, hsa-miR-6836-5p, hsa-miR-6088, hsa-let-7a-2-3p,
hsa-miR-6830-3p, hsa-miR-5187-5p, hsa-miR-92a-2-5p, hsa-miR-190a-3p, hsa-miR-5010-3p, hsa-miR-381-3p, hsa-miR-6854-5p, hsa-miR-1273h-5p, hsa-miR-8068, hsa-miR-30a-5p, hsa-miR-497-5p, hsa-miR-6510-5p, hsa-miR-6893-5p, hsa-miR-4308, hsa-miR-4784, hsa-miR-4435, hsa-miR-3689c, hsa-miR-193b-3p, hsa-miR-7851-3p, hsa-miR-5088-5p, hsa-miR-6822-3p, hsa-miR-6735-3p, hsa-miR-3614-5p, hsa-miR-4260, hsa-miR-3197,
hsa-miR-625-5p, hsa-miR-5010-5p, hsa-miR-504-3p, hsa-miR-548an
